ENPP2 (Homo sapiens): relations recorded in MSigDB transcription factor motif sets

ENPP2 has its expression controlled by CBFA2T2; CBFA2T3; CDC5L; EBF2; ETS2; FOXF2; FOXJ1; FOXO3; FOXO4; GATA1; HSF1; HSF2; IRF8; LEF1; MAX; MEF2A; MEIS1; MYC; NF1; NR3C1; STAT5A; STAT5B; TCF3; TP53.